Organism: Homo sapiens
Source: miEAA, GO Annotations indirect mature

microRNAs (746):
hsa-miR-6503-3p, hsa-miR-30d-5p, hsa-miR-7106-5p, hsa-miR-15a-5p, hsa-miR-4524a-3p, hsa-miR-93-3p, hsa-miR-766-3p, hsa-miR-6507-3p, hsa-miR-194-3p, hsa-miR-7843-5p, hsa-miR-1976, hsa-miR-3163, hsa-miR-3646, hsa-miR-548ad-5p, hsa-let-7a-3p, hsa-miR-6073, hsa-miR-30a-5p, hsa-miR-3922-5p, hsa-miR-1227-3p, hsa-miR-98-5p, hsa-miR-6748-3p, hsa-miR-509-3-5p, hsa-miR-3173-3p, hsa-miR-891a-3p, hsa-miR-6829-3p,
hsa-miR-6876-5p, hsa-miR-4728-5p, hsa-miR-665, hsa-miR-340-5p, hsa-miR-4777-5p, hsa-miR-6865-3p, hsa-miR-500b-5p, hsa-miR-6504-3p, hsa-miR-6780a-3p, hsa-miR-145-5p, hsa-miR-551b-5p, hsa-miR-1268a, hsa-miR-5699-3p, hsa-miR-7703, hsa-miR-340-3p, hsa-miR-6780a-5p, hsa-miR-6835-3p, hsa-miR-4795-5p, hsa-miR-6511a-5p, hsa-miR-3127-5p, hsa-miR-548i, hsa-miR-377-5p, hsa-miR-335-5p, hsa-miR-7110-3p, hsa-miR-525-5p,
hsa-miR-4683, hsa-miR-664b-3p, hsa-miR-1238-3p, hsa-miR-6128, hsa-miR-4776-3p, hsa-miR-106b-5p, hsa-miR-615-3p, hsa-miR-548ae-3p, hsa-miR-6874-3p, hsa-miR-4278, hsa-miR-1182, hsa-miR-3125, hsa-miR-559, hsa-miR-7151-3p, hsa-miR-29c-5p, hsa-miR-214-5p, hsa-miR-3190-3p, hsa-miR-345-3p, hsa-miR-139-3p, hsa-miR-5702, hsa-miR-4504, hsa-miR-5094, hsa-let-7d-5p, hsa-miR-548ab, hsa-miR-6758-3p,
hsa-miR-4266, hsa-miR-4774-3p, hsa-miR-758-5p, hsa-miR-4723-5p, hsa-miR-141-3p, hsa-miR-6806-3p, hsa-miR-6727-3p, hsa-miR-670-3p, hsa-miR-518f-5p, hsa-miR-8076, hsa-miR-6893-5p, hsa-miR-5693, hsa-miR-548aj-3p, hsa-miR-4793-3p, hsa-miR-6848-3p, hsa-miR-4742-5p, hsa-miR-320c, hsa-miR-647, hsa-miR-6729-5p, hsa-miR-302d-5p, hsa-miR-18b-5p, hsa-miR-940, hsa-miR-455-5p, hsa-miR-661, hsa-miR-892c-5p,
hsa-miR-6845-3p, hsa-miR-103a-3p, hsa-miR-1207-5p, hsa-miR-2052, hsa-miR-1827, hsa-let-7b-5p, hsa-miR-6836-5p, hsa-miR-4307, hsa-miR-16-5p, hsa-miR-660-3p, hsa-miR-548am-3p, hsa-miR-1284, hsa-miR-610, hsa-miR-637, hsa-miR-6088, hsa-miR-7847-3p, hsa-miR-16-1-3p, hsa-miR-4698, hsa-miR-3120-3p, hsa-miR-548ar-5p, hsa-miR-129-5p, hsa-miR-137-3p, hsa-miR-378j, hsa-miR-3944-5p, hsa-miR-3688-3p,
hsa-miR-7111-5p, hsa-miR-1260b, hsa-miR-30e-5p, hsa-miR-6126, hsa-miR-2467-3p, hsa-miR-6842-3p, hsa-miR-544b, hsa-miR-143-5p, hsa-miR-296-3p, hsa-miR-30b-3p, hsa-miR-221-3p, hsa-miR-4478, hsa-miR-455-3p, hsa-miR-579-3p, hsa-miR-5680, hsa-miR-29a-3p, hsa-miR-4433b-3p, hsa-miR-6734-5p, hsa-miR-4325, hsa-miR-3118, hsa-miR-149-3p, hsa-miR-155-5p, hsa-miR-548c-5p, hsa-miR-4780, hsa-miR-208a-3p,
hsa-miR-4668-3p, hsa-miR-483-3p, hsa-miR-6505-5p, hsa-miR-885-5p, hsa-miR-3201, hsa-miR-548ap-5p, hsa-miR-4264, hsa-miR-548az-5p, hsa-miR-367-3p, hsa-miR-6891-5p, hsa-miR-548ah-5p, hsa-miR-6770-5p, hsa-miR-4457, hsa-miR-6762-5p, hsa-miR-561-3p, hsa-miR-5683, hsa-miR-7111-3p, hsa-miR-5698, hsa-miR-6735-5p, hsa-miR-92b-3p, hsa-miR-5692a, hsa-miR-1273h-5p, hsa-miR-4486, hsa-miR-6839-5p, hsa-miR-548o-5p,
hsa-miR-519c-5p, hsa-miR-17-5p, hsa-miR-526b-5p, hsa-miR-3692-5p, hsa-miR-5193, hsa-miR-1233-3p, hsa-let-7g-3p, hsa-miR-148a-3p, hsa-miR-644a, hsa-miR-6834-5p, hsa-miR-3616-5p, hsa-miR-625-5p, hsa-miR-4786-5p, hsa-miR-6722-3p, hsa-miR-6817-3p, hsa-miR-337-3p, hsa-miR-3176, hsa-miR-651-3p, hsa-miR-328-5p, hsa-miR-26b-5p, hsa-miR-548ak, hsa-miR-6720-5p, hsa-miR-885-3p, hsa-miR-4779, hsa-miR-1-3p,
hsa-miR-20b-5p, hsa-miR-4429, hsa-miR-4733-5p, hsa-miR-10a-3p, hsa-miR-1236-5p, hsa-miR-935, hsa-miR-5583-3p, hsa-miR-577, hsa-miR-4763-3p, hsa-miR-30b-5p, hsa-miR-583, hsa-miR-561-5p, hsa-miR-3652, hsa-miR-3145-5p, hsa-miR-580-3p, hsa-miR-34c-3p, hsa-miR-6872-3p, hsa-miR-3614-5p, hsa-miR-6859-5p, hsa-miR-6795-5p, hsa-let-7c-3p, hsa-miR-944, hsa-miR-6124, hsa-miR-584-5p, hsa-miR-1270,
hsa-miR-6508-5p, hsa-miR-6779-3p, hsa-miR-4324, hsa-miR-30c-5p, hsa-miR-1252-5p, hsa-miR-6889-3p, hsa-miR-4514, hsa-miR-330-3p, hsa-miR-548at-5p, hsa-miR-526a-5p, hsa-miR-4495, hsa-miR-6134, hsa-miR-548e-5p, hsa-miR-6728-5p, hsa-miR-186-3p, hsa-miR-371b-5p, hsa-miR-9500, hsa-miR-4782-5p, hsa-miR-5010-3p, hsa-miR-4721, hsa-miR-127-5p, hsa-miR-4686, hsa-miR-196a-5p, hsa-miR-98-3p, hsa-miR-548ad-3p,
hsa-miR-500a-3p, hsa-miR-7977, hsa-miR-30c-2-3p, hsa-miR-520c-5p, hsa-miR-8089, hsa-miR-6847-3p, hsa-miR-5011-5p, hsa-miR-8055, hsa-miR-656-3p, hsa-miR-3689a-3p, hsa-miR-7158-5p, hsa-miR-4448, hsa-let-7f-2-3p, hsa-miR-378b, hsa-miR-1914-5p, hsa-miR-125b-2-3p, hsa-miR-9-5p, hsa-miR-6808-5p, hsa-miR-197-3p, hsa-miR-4770, hsa-miR-758-3p, hsa-miR-641, hsa-miR-6843-3p, hsa-let-7f-5p, hsa-miR-6514-3p,
hsa-miR-6516-5p, hsa-miR-769-5p, hsa-miR-5582-3p, hsa-miR-522-3p, hsa-miR-5584-5p, hsa-miR-605-5p, hsa-miR-1276, hsa-miR-4668-5p, hsa-miR-523-5p, hsa-miR-192-5p, hsa-miR-3156-5p, hsa-miR-183-5p, hsa-miR-218-2-3p, hsa-miR-424-3p, hsa-miR-585-3p, hsa-let-7a-2-3p, hsa-miR-1324, hsa-miR-4430, hsa-miR-3065-3p, hsa-miR-2110, hsa-miR-1271-3p, hsa-miR-154-5p, hsa-miR-4679, hsa-miR-4719, hsa-miR-6888-5p,
hsa-miR-765, hsa-miR-6808-3p, hsa-miR-26a-2-3p, hsa-miR-6071, hsa-miR-208b-3p, hsa-miR-6884-5p, hsa-miR-1539, hsa-miR-5192, hsa-miR-200c-5p, hsa-miR-6771-3p, hsa-miR-588, hsa-miR-3606-5p, hsa-miR-203a-3p, hsa-miR-548ar-3p, hsa-miR-8067, hsa-miR-3692-3p, hsa-miR-519b-5p, hsa-miR-552-5p, hsa-miR-605-3p, hsa-miR-876-5p, hsa-miR-185-5p, hsa-miR-5580-3p, hsa-miR-650, hsa-miR-496, hsa-miR-7109-5p,
hsa-miR-4310, hsa-miR-6768-5p, hsa-miR-107, hsa-miR-6885-5p, hsa-miR-1909-3p, hsa-miR-6760-3p, hsa-miR-3926, hsa-miR-4649-3p, hsa-miR-5187-5p, hsa-miR-1255a, hsa-miR-375-3p, hsa-miR-197-5p, hsa-miR-346, hsa-miR-3161, hsa-miR-548t-5p, hsa-miR-4272, hsa-miR-3617-3p, hsa-miR-6715b-5p, hsa-miR-548a-3p, hsa-miR-6873-3p, hsa-miR-4436b-3p, hsa-miR-548n, hsa-miR-5007-5p, hsa-miR-4697-3p, hsa-miR-6782-5p,
hsa-miR-1200, hsa-miR-1225-3p, hsa-miR-504-5p, hsa-miR-4709-3p, hsa-miR-4252, hsa-miR-1229-5p, hsa-miR-421, hsa-miR-545-5p, hsa-miR-6804-5p, hsa-miR-1290, hsa-miR-106a-5p, hsa-miR-130a-3p, hsa-miR-451b, hsa-miR-224-3p, hsa-miR-3064-3p, hsa-miR-3616-3p, hsa-miR-138-5p, hsa-let-7a-5p, hsa-miR-3187-3p, hsa-miR-17-3p, hsa-miR-335-3p, hsa-miR-202-3p, hsa-miR-372-5p, hsa-miR-1268b, hsa-miR-192-3p,
hsa-miR-548w, hsa-miR-548j-3p, hsa-miR-490-5p, hsa-miR-5093, hsa-miR-5089-5p, hsa-miR-532-3p, hsa-miR-1255b-5p, hsa-miR-578, hsa-miR-485-5p, hsa-miR-215-5p, hsa-miR-6502-3p, hsa-miR-3680-5p, hsa-miR-519a-5p, hsa-miR-150-5p, hsa-miR-3154, hsa-miR-342-3p, hsa-miR-4487, hsa-miR-297, hsa-miR-1205, hsa-miR-499a-5p, hsa-miR-3612, hsa-miR-3663-5p, hsa-miR-26a-1-3p, hsa-miR-4701-5p, hsa-miR-3978,
hsa-miR-4277, hsa-miR-1322, hsa-miR-3672, hsa-miR-877-5p, hsa-miR-4652-5p, hsa-miR-138-2-3p, hsa-miR-4716-3p, hsa-miR-3193, hsa-miR-548as-5p, hsa-miR-6871-3p, hsa-miR-4524b-3p, hsa-miR-212-3p, hsa-miR-548au-5p, hsa-miR-373-5p, hsa-miR-3929, hsa-miR-520c-3p, hsa-miR-6732-5p, hsa-miR-7157-5p, hsa-miR-4470, hsa-miR-3689b-3p, hsa-miR-6794-5p, hsa-miR-505-3p, hsa-miR-4711-3p, hsa-miR-518c-5p, hsa-miR-339-5p,
hsa-miR-548d-5p, hsa-miR-4640-5p, hsa-miR-4709-5p, hsa-miR-3658, hsa-miR-6883-5p, hsa-miR-1228-5p, hsa-miR-4797-3p, hsa-miR-7843-3p, hsa-miR-195-5p, hsa-miR-4477a, hsa-miR-4797-5p, hsa-miR-4722-3p, hsa-miR-4760-3p, hsa-miR-302b-5p, hsa-miR-365a-3p, hsa-miR-3908, hsa-miR-148b-5p, hsa-miR-654-5p, hsa-miR-6788-5p, hsa-miR-6845-5p, hsa-miR-362-5p, hsa-miR-410-3p, hsa-miR-522-5p, hsa-miR-548s, hsa-miR-4711-5p,
hsa-miR-205-3p, hsa-miR-6791-3p, hsa-miR-424-5p, hsa-miR-6879-3p, hsa-miR-760, hsa-miR-887-5p, hsa-miR-642b-3p, hsa-miR-6165, hsa-miR-34b-3p, hsa-miR-642a-3p, hsa-miR-26a-5p, hsa-miR-423-3p, hsa-miR-25-3p, hsa-miR-4791, hsa-miR-548ae-5p, hsa-miR-4644, hsa-miR-497-5p, hsa-miR-376c-3p, hsa-miR-548y, hsa-miR-144-3p, hsa-miR-6895-3p, hsa-miR-3152-5p, hsa-miR-4733-3p, hsa-miR-4781-3p, hsa-miR-3074-5p,
hsa-miR-519d-3p, hsa-miR-3148, hsa-miR-377-3p, hsa-miR-548e-3p, hsa-miR-425-5p, hsa-miR-4789-5p, hsa-miR-4531, hsa-miR-2114-5p, hsa-miR-659-3p, hsa-miR-6736-3p, hsa-miR-6506-5p, hsa-miR-548a-5p, hsa-miR-320b, hsa-miR-3609, hsa-miR-6086, hsa-miR-506-3p, hsa-let-7f-1-3p, hsa-miR-3918, hsa-miR-4293, hsa-miR-6879-5p, hsa-miR-3202, hsa-miR-3179, hsa-miR-5582-5p, hsa-miR-4465, hsa-miR-4755-3p,
hsa-miR-143-3p, hsa-miR-7160-5p, hsa-miR-542-3p, hsa-miR-2113, hsa-miR-4505, hsa-miR-4649-5p, hsa-miR-376a-5p, hsa-miR-374a-3p, hsa-miR-6838-5p, hsa-miR-6821-5p, hsa-miR-548j-5p, hsa-miR-4672, hsa-miR-520a-5p, hsa-miR-4715-3p, hsa-miR-193b-3p, hsa-miR-548c-3p, hsa-miR-4743-5p, hsa-miR-29c-3p, hsa-miR-4694-3p, hsa-miR-24-3p, hsa-miR-619-5p, hsa-miR-222-3p, hsa-miR-550a-5p, hsa-miR-6814-3p, hsa-miR-30c-1-3p,
hsa-miR-6074, hsa-miR-4418, hsa-miR-4768-3p, hsa-miR-4251, hsa-miR-10a-5p, hsa-miR-4328, hsa-miR-620, hsa-miR-4257, hsa-miR-5787, hsa-miR-7850-5p, hsa-miR-23a-3p, hsa-miR-6811-3p, hsa-miR-134-5p, hsa-miR-6131, hsa-miR-4726-5p, hsa-miR-124-3p, hsa-miR-93-5p, hsa-miR-4302, hsa-miR-550a-3-5p, hsa-miR-6894-5p, hsa-miR-6790-3p, hsa-miR-223-3p, hsa-miR-3688-5p, hsa-miR-4275, hsa-miR-4476,
hsa-miR-767-5p, hsa-miR-3620-3p, hsa-miR-5002-3p, hsa-miR-7113-3p, hsa-miR-4289, hsa-miR-1185-1-3p, hsa-miR-877-3p, hsa-miR-571, hsa-miR-3662, hsa-miR-550a-3p, hsa-miR-6744-5p, hsa-miR-7112-3p, hsa-miR-5696, hsa-miR-125b-5p, hsa-miR-5706, hsa-miR-320d, hsa-miR-5589-3p, hsa-miR-4635, hsa-miR-4752, hsa-miR-4311, hsa-miR-6836-3p, hsa-miR-493-5p, hsa-miR-4732-3p, hsa-miR-548h-5p, hsa-miR-6887-5p,
hsa-miR-4326, hsa-miR-556-5p, hsa-miR-4433a-3p, hsa-miR-5571-3p, hsa-miR-4284, hsa-miR-6747-3p, hsa-miR-6827-3p, hsa-miR-526b-3p, hsa-miR-1910-3p, hsa-miR-670-5p, hsa-miR-513a-3p, hsa-miR-4632-5p, hsa-miR-3617-5p, hsa-miR-616-5p, hsa-miR-642b-5p, hsa-miR-6805-5p, hsa-miR-3160-3p, hsa-miR-4484, hsa-miR-6508-3p, hsa-miR-642a-5p, hsa-miR-3907, hsa-miR-4708-5p, hsa-miR-4666a-3p, hsa-miR-200c-3p, hsa-miR-548aq-3p,
hsa-miR-432-5p, hsa-miR-4537, hsa-miR-6077, hsa-miR-6833-5p, hsa-miR-92a-3p, hsa-miR-8061, hsa-miR-300, hsa-miR-7152-5p, hsa-miR-484, hsa-miR-505-5p, hsa-miR-6499-3p, hsa-miR-6828-5p, hsa-miR-1253, hsa-let-7b-3p, hsa-miR-6870-5p, hsa-miR-1226-5p, hsa-miR-328-3p, hsa-miR-96-3p, hsa-miR-500a-5p, hsa-miR-6807-5p, hsa-miR-132-3p, hsa-miR-6779-5p, hsa-miR-20a-5p, hsa-miR-8080, hsa-miR-518d-5p,
hsa-miR-6512-3p, hsa-miR-548f-3p, hsa-miR-6872-5p, hsa-miR-4692, hsa-miR-875-3p, hsa-miR-590-3p, hsa-miR-6821-3p, hsa-miR-6864-3p, hsa-miR-298, hsa-miR-320a-3p, hsa-miR-4269, hsa-miR-548ay-5p, hsa-miR-29b-3p, hsa-miR-939-3p, hsa-let-7c-5p, hsa-miR-3606-3p, hsa-miR-1297, hsa-miR-548aq-5p, hsa-miR-3611, hsa-miR-3924, hsa-miR-4421, hsa-miR-204-5p, hsa-miR-4319, hsa-miR-8485, hsa-miR-558,
hsa-miR-6785-5p, hsa-miR-518e-5p, hsa-miR-106b-3p, hsa-miR-3132, hsa-miR-190a-3p, hsa-miR-513c-3p, hsa-miR-599, hsa-miR-3117-5p, hsa-miR-767-3p, hsa-miR-4517, hsa-miR-4700-5p, hsa-miR-541-3p, hsa-miR-4652-3p, hsa-miR-548b-3p, hsa-miR-32-5p, hsa-miR-4704-3p, hsa-miR-3192-5p, hsa-miR-587, hsa-miR-4306, hsa-miR-6864-5p, hsa-miR-548am-5p, hsa-miR-361-5p, hsa-miR-1305, hsa-miR-4443, hsa-miR-508-5p,
hsa-miR-5682, hsa-miR-3928-5p, hsa-miR-302a-5p, hsa-miR-6799-5p, hsa-miR-4282, hsa-miR-744-5p, hsa-miR-6089, hsa-miR-1185-2-3p, hsa-miR-3121-3p, hsa-miR-593-5p, hsa-miR-4743-3p, hsa-miR-6132, hsa-miR-193a-3p, hsa-miR-4677-3p, hsa-miR-6881-3p, hsa-miR-1278, hsa-miR-3689c, hsa-miR-6501-3p, hsa-miR-873-3p, hsa-miR-567, hsa-miR-1288-3p, hsa-miR-1299, hsa-miR-3169, hsa-miR-548x-3p, hsa-miR-101-5p,
hsa-miR-573, hsa-miR-3121-5p, hsa-miR-4722-5p, hsa-miR-548b-5p, hsa-miR-202-5p, hsa-miR-129-1-3p, hsa-miR-548bb-5p, hsa-miR-371a-5p, hsa-miR-550b-2-5p, hsa-miR-7-5p, hsa-miR-142-3p, hsa-miR-4716-5p, hsa-miR-4729, hsa-miR-4760-5p, hsa-miR-548ah-3p, hsa-miR-15b-5p, hsa-miR-4435, hsa-miR-937-5p, hsa-miR-6814-5p, hsa-miR-4438, hsa-miR-381-3p, hsa-miR-5196-3p, hsa-miR-3922-3p, hsa-miR-509-5p, hsa-miR-548az-3p,
hsa-miR-363-3p, hsa-miR-4428, hsa-miR-5186, hsa-miR-7109-3p, hsa-miR-581, hsa-miR-6500-3p, hsa-miR-6778-3p, hsa-miR-3916, hsa-miR-125a-5p, hsa-miR-3167, hsa-miR-5588-3p, hsa-miR-101-3p, hsa-miR-95-5p, hsa-miR-149-5p, hsa-miR-3190-5p, hsa-miR-6825-5p, hsa-miR-218-5p, hsa-miR-4667-5p, hsa-miR-6068, hsa-miR-6849-3p, hsa-miR-4422

microRNA set: positive regulation of mitotic cell cycle (GO:0045931)
